microRNA set: AGGUCAC
Species: Rattus norvegicus
Database: miEAA, miRBase Seed family mature

microRNAs (2):
rno-miR-1193-3p, rno-miR-370-5p
